# PAPPA

Organism: Homo sapiens
Source: miEAA, NPInter mature

microRNAs (16):
hsa-miR-1272, hsa-miR-218-1-3p, hsa-miR-302a-3p, hsa-miR-302b-3p, hsa-miR-302c-3p, hsa-miR-302d-3p, hsa-miR-302e, hsa-miR-372-3p, hsa-miR-373-3p, hsa-miR-520a-3p, hsa-miR-520b-3p, hsa-miR-520c-3p, hsa-miR-520d-3p, hsa-miR-520e-3p, hsa-miR-548l, hsa-miR-876-3p
